Organism: Gallus gallus
Source: miRDB v6.0
Method: targets predicted by MirTarget, scored from 50 to 100; a score above 80 is most likely real

Predicted targets, score 80 to 90 (2):
- KALRN (kalirin RhoGEF kinase)
- ITGA2 (integrin subunit alpha 2)

Predicted targets, score 90 to 100 (1):
- KCNK16 (potassium two pore domain channel subfamily K member 16)

Transcript models since retired from RefSeq, score 80 or more (1):
XM_015277561

microRNA: gga-miR-1780
